Organism: Mus musculus
Source: MSigDB 2026.2.Mm, GO biological process

Members (10):
- Gper1 (G protein-coupled estrogen receptor 1)
- Kif5b (kinesin family member 5B)
- Wnk3 (WNK lysine deficient protein kinase 3)
- Scn1b (sodium channel, voltage-gated, type I, beta)
- Cnksr3 (Cnksr family member 3)
- Wnk2 (WNK lysine deficient protein kinase 2)
- Chp1 (calcineurin-like EF hand protein 1)
- Fgf13 (fibroblast growth factor 13)
- Tesc (tescalcin)
- Dnm2 (dynamin 2)

Gene list: GOBP_POSITIVE_REGULATION_OF_SODIUM_ION_TRANSMEMBRANE_TRANSPORTER_ACTIVITY
positive regulation of sodium ion transmembrane transporter activity
Exact source: GO:2000651
